Organism: Homo sapiens
Source: Harmonizome dataset GeneSigDB Published Gene Signatures
Set type: PubMedID
Association: gene-PubMedID associations by PubMedID of publication reporting gene signature
Measurement: association by data aggregation

Genes (44):
PISD NREP CLIC3 TESK1 ARL4A DKK1 CCN1 CASP3 KDM4B MICAL2 NEBL FN1 PPP3CA ARHGAP29 KAT6B GULP1 GCHFR PTGES NUP160 TPD52 HPS5 RAP2C SRSF6 DHRS2 PLAAT3
GNA12 NRP1 PDS5A GUSB AR DMWD RBPMS CROT ADCY1 ID1 BUB3 L1CAM TP53TG1 TIMP3 ABHD2 LAMA3 EPHA4 CHST8 NRCAM

Set: 15831674-Table3
Study: PMID:15831674
Link: http://genesigdb.org/genesigdb/signaturedetail.jsp?signatureId=15831674-Table3
